Disease: autosomal recessive intellectual developmental disorder 60
Species: Homo sapiens
Database: Rat Genome Database disease ontology annotations
Description: An autosomal recessive intellectual developmental disorder that has material basis in homozygous mutation in the TAF13 gene on chromosome 1p13.
Identifier: DOID:0081222
Synonyms: INTELLECTUAL DISABILITY, AUTOSOMAL RECESSIVE 60; Mental Retardation, Autosomal Recessive 60; MRT60; TAF13-RELATED CONDITION
Parent terms: is a autosomal recessive intellectual developmental disorder
Evidence codes: IAGP association of genotype and phenotype

Genes annotated directly (1):
- TAF13 (TATA-box binding protein associated factor 13): IAGP from ClinVar; IAGP from OMIM; IAGP from ClinVar PMID:25741868
